Organism: Mus musculus (genes given as human orthologs)
Source: Harmonizome dataset MPO Gene-Phenotype Associations
Set type: phenotype
Association: gene-phenotype associations from phenotyping studies of knockout mice
Measurement: association by various assays depending on phenotype

Genes (9):
CSF1, EDAR, FGFR2, FOS, LEF1, PAX9, SRC, TCIRG1, TP63

Gene list: absent teeth
absence of some or all of the bony structures of the upper and lower jaws used in mastication (Mammalian Phenotype Ontology, MP_0000124)
Link: http://www.informatics.jax.org/searches/Phat.cgi?id=MP:0000124
